ARNT2 (aryl hydrocarbon receptor nuclear translocator 2)
Homo sapiens, ChEA3, ARCHS4 co-expression library

Content: the 300 genes whose expression follows the factor's most closely across public RNA-seq samples

Co-expressed genes (300):
KIF5A, CAMK2A, MAP1A, FAIM2, KIF1A, PPP2R2C, B3GAT1, TPPP, NCS1, KCNJ9, GABBR1, BRSK1, DNM1, RAB6B, GNAO1, MAPK8IP1, PACSIN1, HPCAL4, NDRG4, PHYHIP, DLG4, SYN1, CLIP3, KCNQ2, KCNA2,
NRXN2, STX1B, GRIN1, SCAMP5, ATP1A3, NCDN, SEPTIN3, PSD, PNMA8B, SV2A, MAPT, RIMS3, ADGRB2, FAM131B, UNC13A, CPLX2, PHF24, JPH4, MTURN, SYT11, TMEM151B, RUNDC3A, STXBP1, SLC17A7, NGEF,
SYP, CTNND2, TMOD2, JPH3, MAPK8IP2, RBFOX1, SLC12A5, SLC6A17, BSN, KIF3C, LGI3, IDS, DDN, ASPNAT, SHC3, CA11, SNPH, SYNGR1, CADM3, PRKAR1B, AK5, APLP1, CEND1, SNCB, RAPGEF4,
SYN2, LRRC4B, TMEM59L, PIANP, GDI1, LYNX1, KNDC1, RAB3A, NAPB, ATP9A, NPTXR, NDRG2, CALM3, RPH3A, CLSTN1, FBXL16, OLFM1, CNTNAP1, PDZD4, ATP1A2, NYAP1, TTBK1, SNAP91, THRA, GAS7,
SULT4A1, DNAJC6, CAMK2B, SV2B, IQSEC3, KCNJ4, ARHGEF4, CPLX1, PALM, PNMA2, SLC25A23, DOCK3, ADCY1, DIRAS1, STMN3, KIAA1549L, KIF1B, KIAA0513, LMTK3, ADGRB1, DLGAP1, ATP2B3, ANK2, SRCIN1, MTSS2,
SCN2B, MGAT5B, EPB41L1, MAP2, MAPRE3, SEPTIN5, PLEKHB1, CLSTN3, SLC22A17, SLC8A2, APBB1, CADM4, BRSK2, PRRT2, CSPG5, CADM2, PREPL, CORO2B, VAMP2, CACNG7, HPCA, ADGRL1, FAM163B, HCN2, PSD3,
NCAM1, CHRM1, AGAP2, APBA1, UNC5A, RIMS4, KCNT1, ABCA2, CTNNA2, ATP1B2, NMNAT2, FAM168A, GABRD, SPTAN1, CALM1, DIRAS2, DCLK1, RAP1GAP, CASKIN1, MAP3K10, SPTBN4, PTPN5, MBP, TUBB4A, ABR,
SPARCL1, ATP2B2, CAMK2N1, CLIP2, NSG2, TAFA5, GALNT17, TMEM151A, GPRC5B, PPFIA3, AGAP1, LONRF2, GPR158, ARHGEF9, NFASC, KIF5C, CDK5R2, CDK5R1, GABBR2, ABAT, MOBP, SPTBN2, PAQR6, ST8SIA3, LRTM2,
CHST1, PITPNM3, PNMA8A, DCLK2, ADAM22, ENHO, FAM219A, ARHGEF25, ADORA1, HAPLN4, SMIM10L2A, NRGN, FGF1, IQSEC2, ATCAY, SEPTIN8, MPPED1, PPFIA4, RAPGEF5, CACNG3, ARHGAP21, REEP2, RTN3, DLG2, CREG2,
SNAP25, YWHAG, SCRN1, MAPK4, RASGRF1, TRIM2, GRIN2B, RAB3C, DAAM2, PDXP, MGAT3, PRKCG, SLC6A1, PCDHGC5, FRMPD4, WASF3, SCN2A, MAPK8IP3, SCD5, NLGN2, TOM1L2, TMEM130, ZNF365, B4GAT1, ADAM11,
SH3GL2, LINGO1, DKK3, SCN4B, DLGAP3, CAMKV, KCNS1, CDH22, APBA2, NAP1L2, LMTK1, DUSP8, KBTBD11, CELF3, HRH3, RBFOX3, GRM5, ENO2, PI4KA, MYO5A, CAMKK1, HIPK2, RTN1, CHN1, KALRN,
SEPTIN4, ARHGDIG, ATP6V0A1, ATP6V0E2, PDE2A, KCNH3, FBXO41, RNF112, GPM6B, SCN3B, OLFM2, PSD2, NDFIP1, ELFN2, FEZ1, MEGF8, CRTC1, RGS7BP, SORT1, KCNJ10, SMIM10L2B, FRRS1L, KCNIP3, MCF2L, GNG7
